NONMMUG001178
Mus musculus, miEAA, NPInter mature

microRNAs (38):
- mmu-miR-1928
- mmu-miR-292a-5p
- mmu-miR-339-5p
- mmu-miR-6413
- mmu-miR-882
- mmu-miR-495-3p
- mmu-miR-290a-5p
- mmu-miR-6410
- mmu-miR-5124b
- mmu-miR-151-3p
- mmu-miR-1251-5p
- mmu-miR-142a-3p
- mmu-miR-24-3p
- mmu-miR-1193-3p
- mmu-miR-219a-5p
- mmu-miR-193a-3p
- mmu-miR-186-5p
- mmu-miR-185-5p
- mmu-miR-143-3p
- mmu-miR-1192
- mmu-miR-361-5p
- mmu-miR-376b-3p
- mmu-miR-874-3p
- mmu-miR-370-3p
- mmu-miR-876-5p
- mmu-miR-320-3p
- mmu-miR-6369
- mmu-miR-139-5p
- mmu-miR-293-5p
- mmu-miR-32-5p
- mmu-miR-6361
- mmu-miR-590-5p
- mmu-miR-3473a
- mmu-miR-140-5p
- mmu-miR-376c-3p
- mmu-miR-486a-5p
- mmu-miR-184-3p
- mmu-miR-1962
